# negative regulation of positive thymic T cell selection

Organism: Mus musculus
Source: Gene Ontology annotations
Aspect: biological process
Evidence codes: IMP mutant phenotype

Any process that stops, prevents or reduces the frequency, rate or extent of positive thymic T cell selection.

Genes annotated directly (1):
- Ptpn2 (protein tyrosine phosphatase, non-receptor type 2): involved in, IMP PMID:22080863

Identifier: GO:1902233
Synonyms: down regulation of positive thymic T cell selection; down regulation of positive thymic T lymphocyte selection; down regulation of positive thymic T-cell selection; down regulation of positive thymic T-lymphocyte selection; down-regulation of positive thymic T cell selection; down-regulation of positive thymic T lymphocyte selection
Parent terms: is a negative regulation of T cell differentiation in thymus; is a regulation of positive thymic T cell selection
Regulates: negatively regulates positive thymic T cell selection
